GO term: 4-hydroxyphenylpyruvate dioxygenase activity
Species: Candida parapsilosis CDC317
Database: Gene Ontology annotations
Description: Catalysis of the reaction: 4-hydroxyphenylpyruvate + O2 = homogentisate + CO2.
Identifier: GO:0003868
Parent terms: is a oxidoreductase activity, acting on single donors with incorporation of molecular oxygen, incorporation of two atoms of oxygen
Aspect: molecular function
Evidence codes: IEA electronic annotation

Genes annotated directly (1):
- CPAR2_104630 (uncharacterized protein): enables, IEA
